Therapeutic Target Database, successful target

Drugs by highest clinical status
Approved: Doxazosin (antagonist); Alfuzosin (antagonist); Moxisylyte (modulator); Armodafinil (agonist); Terazosin (antagonist); Bunazosin (modulator); Trimazosin (modulator)
Phase 2: MEDETOMIDINE (inhibitor)
Phase 1: DL-017 (modulator)
Patented: PMID30124346-Compound-LDT66; PMID30124346-Compound-LDT8 (antagonist)
Withdrawn from market: INDORAMIN (inhibitor)
Discontinued in Phase 3: Sunepitron (inhibitor); TIOSPIRONE (inhibitor)
Discontinued in Phase 2: NS-49 (modulator); SL-89.0591 (modulator); OPC-28326 (antagonist); FIDUXOSIN HYDROCHLORIDE (antagonist); SL-25.1039 (agonist); Dabuzalgron (agonist); FCE-22716 (modulator); Deriglidole (modulator); JTH-601 (antagonist); REC-15-2739 (modulator); GYKI-16084 (antagonist); SOU-001 (modulator); MAZAPERTINE (inhibitor)
Discontinued in Phase 1: SUN-9221 (modulator)
Terminated: CR-2991 (antagonist); SL-91.0893 (modulator); AGN-193080 (inhibitor); SK&F-104856 (inhibitor); ABANOQUIL (inhibitor); Siramesine (inhibitor); BMY-7378 (inhibitor); NIGULDIPINE (inhibitor); SK&F-104078 (inhibitor); WB-4101 (inhibitor); SNAP-5089 (inhibitor)
Investigative: 6-hydroxy-3-(3',5'-dihydroxyphenyl)coumarin (inhibitor); 4-(4-chlorobenzyl)-2-methylphthalazin-1(2H)-one (inhibitor); 8-Piperazin-1-yl-imidazo[1,2-a]pyrazine (inhibitor); 4-benzyl-2-methylphthalazin-1(2H)-one (inhibitor); 4-(4-chlorobenzyl)-2-allylphthalazin-1(2H)-one (inhibitor); 4-(4-chlorobenzyl)phthalazin-1(2H)-one (inhibitor); 5-Bromo-8-piperazin-1-yl-imidazo[1,2-a]pyrazine (inhibitor); RWJ-38063 (inhibitor); N-(5-Bromo-quinoxalin-6-yl)-guanidine (inhibitor); 4-(4-Isopropyl-morpholin-2-yl)-benzene-1,2-diol (inhibitor); SK&F-86466 (inhibitor); SK&F-106686 (inhibitor); 4-(1-Naphthalen-1-yl-vinyl)-1H-imidazole (inhibitor); RWJ-69736 (inhibitor); 4-(2,3-Dihydro-1H-phenalen-1-yl)-1H-imidazole (inhibitor); Imidazolidin-2-ylidene-o-tolyl-amine (inhibitor); LEVONORDEFRIN (inhibitor); 4-((Z)-1-Naphthalen-1-yl-propenyl)-1H-imidazole (inhibitor); SK&F-105854 (inhibitor); AGN-192172 (inhibitor); Imidazolidin-2-ylidene-quinoxalin-6-yl-amine (inhibitor); 1-(2-Chloro-phenyl)-piperazine (inhibitor); RWJ-68157 (inhibitor); 4-((E)-1-Naphthalen-1-yl-propenyl)-1H-imidazole (inhibitor); 4-Morpholin-2-yl-benzene-1,2-diol (inhibitor); 4-(3-Hydroxy-piperidin-3-yl)-benzene-1,2-diol (inhibitor); 4-(1-Naphthalen-1-yl-propyl)-1H-imidazole (inhibitor); SNAP-8719 (inhibitor); 1',2',3',6'-Tetrahydro-[2,4']bipyridinyl (inhibitor); CORYNANTHEINE (inhibitor); 1-(3-Fluoro-pyridin-2-yl)-4-methyl-piperazine (inhibitor); FLUANISONE (inhibitor); (2-Bromo-phenyl)-(1H-imidazol-2-yl)-amine (inhibitor); UH-301 (inhibitor); 1-(pyridin-2-yl)piperazine (inhibitor); (2,6-Dichloro-phenyl)-(1H-imidazol-2-yl)-amine (inhibitor); 2-Pyridin-4-yl-1,2,3,4-tetrahydro-isoquinoline (inhibitor); 4-Benzo[b]thiophen-4-yl-1H-imidazole (inhibitor); 4-(3,4-Dihydro-1H-isoquinolin-2-yl)-quinoline (inhibitor); [3H]RX821002 (inhibitor); 4-(4-Methyl-indan-1-yl)-1H-imidazole (inhibitor); 4-(1-Naphthalen-1-yl-ethyl)-1H-imidazole (inhibitor); OCTOCLOTHEPIN (inhibitor); 1-(2-Methoxy-phenyl)-piperazine (inhibitor); Beta-methoxyamphetamine (agonist); ISOCLOZAPINE (inhibitor); (+/-)-nantenine (inhibitor); 4-(4-butylpiperidin-1-yl)-1-o-tolylbutan-1-one (inhibitor)

Function: This alpha-adrenergic receptor mediates its effect through the influx of extracellular calcium.
Class: GPCR rhodopsin
Synonyms: Alpha-adrenergic receptor 1a; Alpha-1D adrenoreceptor; Alpha-1D adrenoceptor; Alpha-1D adrenergic receptor; Alpha adrenergic receptor 1a; Alpha 1D-adrenoreceptor; Alpha 1D-adrenoceptor; ADRA1A
Gene: ADRA1D
Target: Adrenergic receptor alpha-1D (ADRA1D)
